Organism: Danio rerio
Source: Alliance of Genome Resources disease annotations
Evidence codes: IEA electronic annotation

Associated genes (9):
- slc1a2a (solute carrier family 1 member 2a): implicated via orthology, IEA based on SLC1A2 (Hsa)
- slc1a2b (solute carrier family 1 member 2b): implicated via orthology, IEA based on SLC1A2 (Hsa)
- gad1a (glutamate decarboxylase 1a): implicated via orthology, IEA based on GAD1 (Hsa) | marker via orthology, IEA based on Gad1 (Rno)
- oprm1 (opioid receptor, mu 1): implicated via orthology, IEA based on OPRM1 (Hsa)
- arrb2b (arrestin, beta 2b): marker via orthology, IEA based on Arrb2 (Rno)
- drd2b (dopamine receptor D2b): marker via orthology, IEA based on Drd2 (Rno)
- gad2 (glutamate decarboxylase 2): implicated via orthology, IEA based on GAD2 (Hsa)
- drd2a (dopamine receptor D2a): marker via orthology, IEA based on Drd2 (Rno)
- gad1b (glutamate decarboxylase 1b): marker via orthology, IEA based on Gad1 (Rno) | implicated via orthology, IEA based on GAD1 (Hsa)

Disease: drug psychosis
Identifier: DOID:1742
Synonyms: drug-induced psychosis; drug-induced psychotic disorder
Parent terms: is a drug-induced mental disorder
